GO term: cellular response to potassium ion
Species: Aspergillus nidulans FGSC A4
Database: Gene Ontology annotations
Description: Any process that results in a change in state or activity of a cell (in terms of movement, secretion, enzyme production, gene expression, etc.) as a result of a potassium ion stimulus.
Identifier: GO:0035865
Synonyms: cellular response to K+ ion; cellular response to potassium
Parent terms: is a response to potassium ion; is a cellular response to metal ion
Aspect: biological process
Evidence codes: IEA electronic annotation; IMP mutant phenotype

Genes annotated directly (2):
- ace1 (protein sltA): acts upstream of or within, IMP PMID:23840895
- ANIA_10701 (CDP-diacylglycerol-serine O-phosphatidyltransferase): involved in, IEA
